CKMT1B (Homo sapiens): relations recorded in MSigDB transcription factor motif sets

CKMT1B has its expression controlled by CRX; ESR1; ESRRA; ETS2; GTF2A1; GTF2A2; HNF4A; JUN; LEF1; NR2F2; PAX4; PPARA; RFX1; RUNX1; SF1; SP3; TCF4; ZEB1.